Organism: Homo sapiens
Source: DSigDB
Evidence: Therapeutic Target Database

Inhibitor (4):
ADORA2A ADORA3 ADORA2B ADORA1

Compound: CHEMBL219160
